# mmu-miR-3083-5p

Organism: Mus musculus
Source: Enrichr library miRTarBase 2017
Set type: experimentally supported targets of a microRNA
Resource: http://mirtarbase.mbc.nctu.edu.tw/

Genes (10):
Cpox Ago1 Apcdd1 Adarb1 Zmym5 Adamts14 Cep170b Pkd2 Cd93 Pbxip1
